MTSS2 (Homo sapiens): relations recorded in curated interaction databases

MTSS2 interacts with ACOX3 (BioGRID) [PMID 33961781]; ACTB (BioGRID) [PMID 33961781, 35271311]; ALAS1 (IntAct/BioGRID) [PMID 32296183]; AMMECR1 (BioGRID) [PMID 33961781]; AMMECR1L (BioGRID) [PMID 33961781]; ATF1 (BioGRID) [PMID 25192599, 33961781]; BCL9L (BioGRID) [PMID 33961781]; CHAMP1 (BioGRID) [PMID 33961781]; CHEK1 (BioGRID) [PMID 33961781]; CNN2 (BioGRID) [PMID 33961781]; CRYZL1 (BioGRID) [PMID 33961781]; EPHA7 (IntAct/BioGRID) [PMID 35384245]; ESR2 (BioGRID) [PMID 29509190]; FBXW11 (BioGRID) [PMID 25332235]; FUS (BioGRID) [PMID 25192599]; GCA (BioGRID) [PMID 33961781]; GFER (BioGRID) [PMID 33961781]; HOXB9 (BioGRID) [PMID 33961781]; HSPA9 (BioGRID) [PMID 33961781]; MARS2 (BioGRID) [PMID 33961781]; MIS18A (BioGRID) [PMID 33961781]; MTSS1 (BioGRID) [PMID 33961781]; OTUD7B (BioGRID) [PMID 33961781]; P4HB (BioGRID) [PMID 33961781]; PDIA4 (BioGRID) [PMID 33961781].
MTSS2 interacts with PFN1 (BioGRID) [PMID 34079125]; PICALM (BioGRID) [PMID 33961781]; POTEI (BioGRID) [PMID 33961781]; PSMA5 (BioGRID) [PMID 34831298]; PTPN11 (BioGRID) [PMID 33961781]; RILPL1 (BioGRID) [PMID 33961781]; SCAF1 (IntAct/BioGRID) [PMID 32296183]; SFN (IntAct/BioGRID) [PMID 36931259]; SLBP (BioGRID) [PMID 33961781]; TRIM67 (BioGRID) [PMID 36215168]; TTK (BioGRID) [PMID 33961781]; TXNDC5 (BioGRID) [PMID 33961781]; YWHAB (IntAct/BioGRID) [PMID 36931259]; YWHAG (IntAct/BioGRID) [PMID 36931259]; YWHAH (IntAct/BioGRID) [PMID 36931259]; YWHAQ (IntAct/BioGRID) [PMID 36931259]; YWHAZ (IntAct/BioGRID) [PMID 36931259]; YY1 (BioGRID) [PMID 33961781].